# Protein POU5F1-20362541

Organism: Mus musculus
Source: Enrichr library ESCAPE
Set type: gene sets from embryonic stem cell studies: binding targets, perturbation responses, interactions and screen hits
Resource: http://www.maayanlab.net/ESCAPE/

Genes (54):
- Akap8 (A kinase anchor protein 8)
- Arid3b (AT-rich interaction domain 3B)
- Bacc1 (BPTF associated chromatin complex component 1)
- Chd4 (chromodomain helicase DNA binding protein 4)
- Ctbp2 (C-terminal binding protein 2)
- Dpf2 (double PHD fingers 2)
- Emsy (EMSY, BRCA2-interacting transcriptional repressor)
- Ep400 (E1A binding protein p400)
- Esrrb (estrogen related receptor, beta)
- Foxp4 (forkhead box P4)
- Frg1 (FSHD region gene 1)
- Gatad2a (GATA zinc finger domain containing 2A)
- Gatad2b (GATA zinc finger domain containing 2B)
- Hcfc1 (host cell factor C1)
- Hdac1 (histone deacetylase 1)
- Hdac2 (histone deacetylase 2)
- Hells (helicase, lymphoid specific)
- Rif1 (replication timing regulatory factor 1)
- Kdm1a (lysine (K)-specific demethylase 1A)
- Klf5 (Kruppel-like transcription factor 5)
- L1td1 (LINE-1 type transposase domain containing 1)
- Mbd3 (methyl-CpG binding domain protein 3)
- Mga (MAX gene associated)
- Msh2 (mutS homolog 2)
- Mta1 (metastasis associated 1)
- Mta2 (metastasis-associated gene family, member 2)
- Mta3 (metastasis associated 3)
- Nacc1 (nucleus accumbens associated 1, BEN and BTB (POZ) domain containing)
- Nr0b1 (nuclear receptor subfamily 0, group B, member 1)
- Ogt (O-linked N-acetylglucosamine (GlcNAc) transferase (UDP-N-acetylglucosamine:polypeptide-N-acetylglucosaminyl transferase))
- Phc1 (polyhomeotic 1)
- Pml (promyelocytic leukemia)
- Rbbp7 (retinoblastoma binding protein 7, chromatin remodeling factor)
- Rbm14 (RNA binding motif protein 14)
- Rbpj (recombination signal binding protein for immunoglobulin kappa J region)
- Rcor2 (REST corepressor 2)
- Resf1 (retroelement silencing factor 1)
- Rnf2 (ring finger protein 2)
- Rybp (RING1 and YY1 binding protein)
- Sall1 (spalt like transcription factor 1)
- Sall4 (spalt like transcription factor 4)
- Smarca4 (SWI/SNF related, matrix associated, actin dependent regulator of chromatin, subfamily a, member 4)
- Smarcc1 (SWI/SNF related BAF chromatin remodeling complex subunit C1)
- Smc1a (structural maintenance of chromosomes 1A)
- Sox2 (SRY (sex determining region Y)-box 2)
- Tfcp2l1 (transcription factor CP2-like 1)
- Trrap (transformation/transcription domain-associated protein)
- Ubp1 (upstream binding protein 1)
- Wdr5 (WD repeat domain 5)
- Zcchc8 (zinc finger, CCHC domain containing 8)
- Zfp143 (zinc finger protein 143)
- Zfp219 (zinc finger protein 219)
- Zfp462 (zinc finger protein 462)
- Zmym2 (zinc finger, MYM-type 2)

Study: PMID:20362541
